Organism: Homo sapiens
Source: GenCC gene-disease validity submissions

Genes (1):
- POU6F2 (POU class 6 homeobox 2): limited (unknown, Ambry Genetics)

Disease: Wilms tumor 5
Identifier: MONDO:0011112
